Organism: Homo sapiens
Source: DIANA-TarBase v9

Targets supported by HITS-CLIP (2):
- LDHA (lactate dehydrogenase A)
- GABARAPL1 (GABA type A receptor associated protein like 1)

microRNA: hsa-miR-6720-5p
